Regulon: AT5G08750 binding targets
Species: Arabidopsis thaliana
Database: Plant Cistrome DAP-seq (O'Malley et al. 2016)
Family: C3H
Product: RING/FYVE/PHD zinc finger superfamily protein
GEO sample: GSM1925263
Assay: DAP-seq on native, methylated leaf genomic DNA
Peaks: 968
Target rule: peak summit from 1,000 bp upstream to 200 bp downstream of the gene start

Genes with a peak near their start (274):
ESP AT3G59630 AT3G56120 AT5G51530 AT5G53850 AT3G58860 LBD4 UGT84A1 TTN5 AT5G63190 AT3G24860 CIP4 CCS BSK3 AT5G06865 LUP2 AT1G59960 AT4G04925 AT5G28690 AT1G04910 AT4G01328 AT1G76840 LSH7 AT5G29054 AT1G03935
AT3G41761 AT5G41640 AT3G21900 AT5G55220 AT5G26840 DEL1 AT2G37370 AT5G64500 AT2G31410 AT4G00610 AT3G13010 ORG4 SIGF RABH1e LIN2 AT2G47280 AT1G30590 AT2G12290 AT3G62620 TIC55-II APC8 STH AT5G16860 PABN1 AT5G10340
NHL3 AT3G21215 AT1G73560 NAC006 ABO5 AT2G01023 AT1G78030 ATPC2 AT5G22150 AT3G56300 AT1G73655 AT5G51540 AT5G08580 AT5G44540 AT1G78990 AT3G09585 AT5G02615 AT2G03250 GGPS6 AT4G02090 AT5G64160 GUN4 AT3G01202 RABC2b AT3G32896
PRF3 PUX4 AT5G10130 scpl42 AT4G31070 AT3G03341 AT5G23930 AT1G68580 ORP1A AT5G55210 AT3G60897 AT3G06145 AT2G34740 LHT7 FBL17 AT5G18210 AT5G37200 AT1G72530 DELTA-OAT BBX13 AT5G19730 AT2G36295 PRA1.B1 CYP76C4 AT4G17620
AT1G04420 AT1G74240 AT4G20300 AT5G01470 AT1G67792 AT3G04600 AT5G27370 AT3G56290 AT2G42150 PR4 AT1G20370 AT3G62200 AT3G32905 AT5G43190 AT4G12710 AT2G23370 MAPKKK18 CLF NAR1 AT3G06970 MEE8 SVL5 AT3G47580 DOT3 AT5G61910
AT1G12500 PHYD AT1G07128 ANX2 MKK5 AT2G26620 AT5G51110 RSH2 AT4G28780 MAP70-2 AT5G60700 AT3G24510 MAN1 NUDT7 AT3G55780 AT1G73570 AT3G29075 AT3G49668 GTR2 AT3G20300 AT3G04650 ZFHD1 AT5G42965 ABCG31 AT3G41768
AT3G47380 c-NAD-MDH1 PTAC3 AT4G15640 AT2G44660 SDH4 AT2G01020 TERT AT5G02650 RS2Z32 PCFS4 AT2G33180 Mik LBD40 AT5G42660 AT5G23920 AT4G19510 emb2458 AT3G60200 AT3G41762 ETG1 AT5G52720 SARK MIR447a GCN2
emb2410 AT5G25600 AT3G16580 AT3G46430 ESR1 AT4G09587 AT3G41979 AT5G57370 AT2G11778 AMT1;5 SNRK2.1 AT1G63240 AT5G26790 RFC3 AT1G72790 COL3 AT4G07990 AT3G60340 AT5G13350 AT5G45950 AT1G11940 AT1G74060 AT2G31018 AT5G49555 AT2G08986
AT2G01010 AT1G47900 UBP27 AT3G06142 FKBP15-2 LPA66 AT5G48590 TED7 AT2G41810 AT3G03350 AT5G65180 AT4G08580 NAP12 CYP81D11 AT5G26620 AT4G13130 AT5G17900 LFY AGT2 AT5G62650 AT4G01270 AT2G27680 AT3G51440 U2AF35B XCT
RALF23 AT1G71850 FH3 AT5G64490 PDIL1-4 PDV1 emb2737 AT3G56830 AT5G09910 AT3G46570 AMT1;3 AT1G67785 AT3G09550 AT5G13340 UMAMIT1 AT1G18210 EMB2107 GulLO3 AT4G08867 AT5G25754 CYP79C2 AT5G64150 AT5G62840 TAF15b AT4G03460
CPK16 AT5G25800 EMB2421 AT4G15650 AT5G22140 SOL1 AT4G32785 AT3G06980 cpHsc70-2 PTP1 SS3 AT5G35526 AT5G24206 AT2G43340 AT2G01021 AT1G55090 RPN10 sks5 AT1G78995 AT1G25300 AT2G42330 AT1G51320 AT2G14710 TOP1BETA
